# regulation of protein complex assembly

Organism: Homo sapiens
Source: miEAA, miRPathDB GO Biological process mature

microRNAs (41):
- hsa-miR-181b-5p
- hsa-miR-429
- hsa-miR-493-3p
- hsa-miR-221-3p
- hsa-miR-203a-3p
- hsa-miR-222-3p
- hsa-miR-363-3p
- hsa-miR-9-5p
- hsa-miR-324-3p
- hsa-miR-1-5p
- hsa-miR-153-3p
- hsa-miR-27a-3p
- hsa-miR-21-5p
- hsa-miR-23b-3p
- hsa-miR-663a
- hsa-miR-92b-3p
- hsa-miR-34a-5p
- hsa-miR-3617-5p
- hsa-miR-376c-3p
- hsa-miR-132-3p
- hsa-miR-361-5p
- hsa-miR-448
- hsa-miR-133a-5p
- hsa-miR-574-3p
- hsa-miR-29b-3p
- hsa-miR-487a-3p
- hsa-miR-92a-3p
- hsa-miR-200b-3p
- hsa-miR-1-3p
- hsa-miR-3690
- hsa-miR-25-3p
- hsa-miR-26a-5p
- hsa-miR-223-3p
- hsa-miR-146a-5p
- hsa-miR-19a-3p
- hsa-miR-200c-3p
- hsa-miR-29a-3p
- hsa-miR-18a-5p
- hsa-miR-4260
- hsa-miR-641
- hsa-miR-199a-5p
